PMC7551201 F5
Homo sapiens, Enrichr library PFOCR Pathways 2023

Study: PMC7551201
Set type: genes read from a pathway figure of a published paper
Resource: https://pfocr.wikipathways.org/

Genes (14):
ARG1, CCL5, CXCL1, ENPP2, IL10, LCN2, S100A8, S100A9, SLC39A10, SMAD2, SMAD3, SMAD4, TLR4, ZC3H12A
